Organism: Rattus norvegicus
Source: Gene Ontology annotations
Aspect: biological process
Evidence codes: IEP expression pattern; IMP mutant phenotype; ISO sequence orthology; ISS sequence or structural similarity

Genes annotated directly (10):
- Amh (anti-Mullerian hormone): involved in, ISS; ISO
- Ccnd1 (cyclin D1): involved in, IMP PMID:17303663
- Cyp11a1 (cytochrome P450, family 11, subfamily a, polypeptide 1): involved in, IEP PMID:18502897
- Cyp17a1 (cytochrome P450, family 17, subfamily a, polypeptide 1): involved in, IEP PMID:18502897
- Hsd17b10 (hydroxysteroid (17-beta) dehydrogenase 10): involved in, IEP PMID:12810569
- Hsd17b3 (hydroxysteroid (17-beta) dehydrogenase 3): involved in, IEP PMID:18502897
- Hsd3b1 (hydroxy-delta-5-steroid dehydrogenase, 3 beta- and steroid delta-isomerase 1): involved in, IEP PMID:16467141; IEP PMID:18502897
- Hsd3b2 (hydroxy-delta-5-steroid dehydrogenase, 3 beta- and steroid delta-isomerase 2): involved in, IEP PMID:18502897
- Mgst1 (microsomal glutathione S-transferase 1): involved in, IEP PMID:15149725
- Nr3c1 (nuclear receptor subfamily 3, group C, member 1): involved in, IMP PMID:31133074

Genes annotated directly: acts upstream of or within, ISO (10):
Pdgfra, Sf1, Nr0b1, Sgpl1, Dhh, Tmf1, Nkx2-1, Plekha1, Map7, Ar

GO term: Leydig cell differentiation
The process in which a relatively unspecialized cell acquires specialized structural and/or functional features of a Leydig cell. A Leydig cell is a testosterone-secreting cell in the interstitial area, between the seminiferous tubules, in the testis.
Identifier: GO:0033327
Parent terms: is a developmental process involved in reproduction; is a cell differentiation; part of male gonad development
